Kyphosis deformity of spine
Homo sapiens, DisGeNET, all sources

UMLS: C0022821
Class: Anatomical Abnormality

Score 0.3 or more (5):
SLC26A2, PLOD1, PARP1, LTBP3, SLC39A13

Score 0.1 to 0.3 (250):
FGFR3, FHL1, HLA-B, IDUA, ACP5, ACTA1, ACTB, AGA, AKT1, ALDH3A2, BIN1, ABCC6, ASAH1, RERE, ATP7A, BGN, RUNX2, CBS, SCARB2, CFL2, CHRNG, ERCC8, COL1A1, COL1A2, COL2A1,
COL5A1, COL5A2, COL6A1, COL6A2, COL6A3, COL11A2, COL12A1, COMP, CSF1R, CTBP1, CTSK, DCC, DHCR7, TOR1A, ELN, EMD, ERCC6, EXTL3, EZH2, FOXG1, FN1, FUCA1, GABRD, GALNS, GBA1,
GJB1, GLB1, GLE1, GLI3, GNAS, GRIA3, GTF2I, HTT, HGD, HSPG2, IDS, SNHG14, KIF22, L1CAM, LETM1, LFNG, LIMK1, LMNA, MECP2, MEIS2, NDN, NEB, NEU1, TONSL, NONO,
NOTCH2, NOTCH3, NPR2, ROR2, NUP88, OCRL, TNFRSF11B, P4HB, PIK3CA, PIK3R2, PLOD2, PMM2, POLD1, CTSA, PPIB, PRKAR1A, MAP2K1, PRPS1, PTCH1, PTEN, DPF2, RET, RFC2, RPS6KA3, SDHB,
SDHC, SDHD, TRAPPC2, SKI, SMARCA4, SMARCB1, SMARCC2, SMARCE1, SNRPB, SNRPN, SON, SOX4, SOX9, SOX11, VAMP1, TAF1, TBX2, TBX5, TFAP2A, TGFB1, TPI1, TPM2, TRIO, UBA1, CLIP2,
WHCR, NSD2, NELFA, WNT1, MKRN3, ALMS1, NAA10, ARID1A, CUL4B, KCNAB2, MBTPS1, CCN6, HERC2, HERC1, BAZ1B, AIP, USP8, AIFM1, CTDP1, CRLF1, PLAA, EIF2AK3, GTF2IRD1, PTDSS1, CUL7,
SEC24D, WASHC5, MFN2, MKRN3-AS1, ZMPSTE24, KLHL41, SEC23B, EBP, DLL3, CPLX1, TLK2, ERLIN2, RAB3GAP1, RAB18, DKK1, MAPK8IP3, SYNE2, EXOC6B, BICD2, SYNE1, OBSL1, CLCF1, ATP6V0A2, NPAP1, RAB3GAP2,
SH2B1, AUTS2, WIPI2, ZBTB20, TBL2, CCDC22, FLVCR1, NDUFAF4, ANKRD11, NSDHL, PDE11A, YARS2, SEPSECS, NDUFAF1, MBTPS2, FGFRL1, MAGEL2, GTPBP2, P4HTM, DYM, BCOR, SETD5, ASXL2, UFSP2, KMT2E,
ZC4H2, LMOD3, SHROOM4, ARID1B, HACE1, TRPV4, SLC5A7, FKBP10, PIEZO2, PRDM16, P3H1, ROBO3, NXN, SIL1, KLC2, UPF3B, FKRP, FA2H, GNPTAB, TMEM43, SRD5A3, ALG9, PUS1, ASXL3, LAS1L,
GPR101, CCDC8, PHF6, GNPTG, HES7, WNT3A, MGME1, SLC52A3, CANT1, B3GALT6, TBC1D20, RIPPLY2, VPS37A, PWAR1, MESP2, VPS13B, ARID2, KANSL1, SH3PXD2B, SNORD115-1, KY, FAM111B, PWRN1, SNORD116-1, KLLN

Score below 0.1, mostly text-mined (50):
- SMS (spermine synthase)
- RSS
- DMD (dystrophin)
- LGALS1 (galectin 1)
- ALDH2 (aldehyde dehydrogenase 2 family member)
- BMP2 (bone morphogenetic protein 2)
- CALR (calreticulin)
- CAPG (capping actin protein, gelsolin like)
- CD6 (CD6 molecule)
- CD38 (CD38 molecule)
- CRP (C-reactive protein)
- CD55 (CD55 molecule (Cromer blood group))
- DAO (D-amino acid oxidase)
- EPHA2 (EPH receptor A2)
- EPHB2 (EPH receptor B2)
- FBN1 (fibrillin 1)
- IGFBP7 (insulin like growth factor binding protein 7)
- IL6 (interleukin 6)
- LBP (lipopolysaccharide binding protein)
- SMAD3 (SMAD family member 3)
- CD46 (CD46 molecule)
- PCNA (proliferating cell nuclear antigen)
- PGR (progesterone receptor)
- PLAT (plasminogen activator, tissue type)
- MAPK1 (mitogen-activated protein kinase 1)
- PTPN11 (protein tyrosine phosphatase non-receptor type 11)
- RPS27 (ribosomal protein S27)
- SFPQ (splicing factor proline and glutamine rich)
- SHOX (SHOX homeobox)
- TRIM21 (tripartite motif containing 21)
- MAP3K7 (mitogen-activated protein kinase kinase kinase 7)
- THBS1 (thrombospondin 1)
- CLEC3B (C-type lectin domain family 3 member B)
- TSC2 (TSC complex subunit 2)
- TTK (TTK protein kinase)
- UTRN (utrophin)
- BEST1 (bestrophin 1)
- UBL4A (ubiquitin like 4A)
- DYSF (dysferlin)
- PKD2L1 (polycystin 2 like 1, transient receptor potential cation channel)
- CTPP
- ASF1A (anti-silencing function 1A histone chaperone)
- APH1A (aph-1A gamma-secretase subunit)
- BBX (BBX high mobility group box domain containing)
- CHPT1 (choline phosphotransferase 1)
- SEMA6A (semaphorin 6A)
- NCOA5 (nuclear receptor coactivator 5)
- ASPSCR1 (ASPSCR1 tether for SLC2A4, UBX domain containing)
- DHDDS (dehydrodolichyl diphosphate synthase subunit)
- MPEG1 (macrophage expressed 1)
